central nervous system myelination
Mus musculus, Gene Ontology annotations

The process in which neuronal axons and dendrites become coated with a segmented lipid-rich sheath (myelin) to enable faster and more energetically efficient conduction of electrical impulses. The sheath is formed by the cell membranes of oligodendrocytes in the central nervous system. Adjacent myelin segments are separated by a non-myelinated stretch of axon called a node of Ranvier.

Identifier: GO:0022010
Synonyms: myelination in central nervous system
Parent terms: is a axon ensheathment in central nervous system; is a myelination; part of oligodendrocyte development
Child terms with annotated genes: central nervous system myelin maintenance (4); central nervous system myelin formation (8)
Aspect: biological process
Evidence codes: IBA biological aspect of ancestor; IEA electronic annotation; IMP mutant phenotype; ISO sequence orthology; ISS sequence or structural similarity

Genes annotated directly (21):
- 9630013A20Rik (RIKEN cDNA 9630013A20 gene): acts upstream of or within, IMP PMID:28041882
- B4galt5 (UDP-Gal:betaGlcNAc beta 1,4-galactosyltransferase, polypeptide 5): involved in, IMP PMID:30114188; IEA
- B4galt6 (UDP-Gal:betaGlcNAc beta 1,4-galactosyltransferase, polypeptide 6): involved in, IMP PMID:30114188; IEA
- Cadm4 (cell adhesion molecule 4): involved in, IMP PMID:39327467
- Ccdc39 (coiled-coil domain containing 39): acts upstream of or within, IMP PMID:34992132
- Cntn2 (contactin 2): acts upstream of or within, IMP (occurs in optic nerve) PMID:18650339
- Cntnap1 (contactin associated protein-like 1): involved in, ISS; IEA; ISO
- Cntnap2 (contactin associated protein-like 2): involved in, IMP (part of grooming behavior; part of neuronal action potential; part of excitatory postsynaptic potential; part of motor behavior; occurs in pyramidal neuron) PMID:29300891
- Enpp1 (ectonucleotide pyrophosphatase/phosphodiesterase 1): involved in, IMP (part of spinal cord development) PMID:21935678
- Fgfr3 (fibroblast growth factor receptor 3): acts upstream of or within, IMP (occurs in brain) PMID:12574417
- Gpm6b (glycoprotein m6b): involved in, IBA
- Hes5 (hes family bHLH transcription factor 5): acts upstream of or within, IMP (occurs in brain) PMID:17006542
- Id4 (inhibitor of DNA binding 4): acts upstream of or within, IMP (occurs in brain subventricular zone) PMID:16862533
- Kcnj10 (potassium inwardly-rectifying channel, subfamily J, member 10): acts upstream of or within, IMP (occurs in thalamus) PMID:17942730; IMP (occurs in brain white matter) PMID:17942730; IMP (occurs in cerebellum white matter) PMID:17942730; IMP (occurs in corpus callosum) PMID:17942730
- Mag (myelin-associated glycoprotein): involved in, IMP PMID:9482783
- Myrf (myelin regulatory factor): involved in, IMP PMID:19596243
- Ncstn (nicastrin): acts upstream of or within, IMP PMID:27008863
- Nkx6-2 (NK6 homeobox 2): acts upstream of or within, IMP (occurs in white matter) PMID:15601927
- Plp1 (proteolipid protein (myelin) 1): acts upstream of or within, IMP (occurs in spinal cord) PMID:1694232 | involved in, IBA
- Sox10 (SRY (sex determining region Y)-box 10): involved in, IMP PMID:24204311; IMP PMID:27532821
- Ulk4 (unc-51-like kinase 4): acts upstream of or within, IMP PMID:29034508

Further genes annotated to more specific terms (10):
- Abca2 (ATP-binding cassette, sub-family A member 2)
- Ckap5 (cytoskeleton associated protein 5)
- Clu (clusterin)
- Cntn1 (contactin 1)
- Ercc2 (excision repair cross-complementing rodent repair deficiency, complementation group 2)
- Fa2h (fatty acid 2-hydroxylase)
- Mios (meiosis regulator for oocyte development)
- Pten (phosphatase and tensin homolog)
- Tenm4 (teneurin transmembrane protein 4)
- Tlr2 (toll-like receptor 2)
